Intervertebral disc disease
Homo sapiens, Enrichr library Rare Diseases GeneRIF ARCHS4 Predictions

Set type: genes associated with a disease
Resource: https://www.ncbi.nlm.nih.gov/gene/about-generif

Genes (200):
FCAMR EMILIN2 LITAF TNIP1 TAP1 SRC PTPN1 BCL3 TICAM1 PIK3R5 SPHK1 SPSB1 OSCAR MMP14 IRAK2 SOCS3 COXFA4L3 LAP3 OASL TNFAIP8 GRAMD1A PSAP MAP2K3 SERPINB2 METRNL
TNFAIP2 MOB3C IFIH1 KCNN4 CD68 ABTB2 NUCB1 CD40 ADORA2A CCL3 PLAUR PPP1R18 ELL IFNGR2 INSIG1 ACOD1 IL10RA ARHGEF11 GAA ATP13A3 CSF3 MX2 RNF19B PDCD1LG2 TNF
PXDC1 PTGS2 MAN2B1 AC013444.1 NIPAL4 LAMP1 SLAMF7 SOCS1 CTSZ ISY1-RAB43 TRIM25 SQOR ZDHHC5 DSE CCRL2 IL6 LILRB4 NINJ1 PIM3 BATF2 HIVEP2 SOD2 OLR1 WDR1 TRAF1
IL1RN RASL11A IFIT3 USP12 FCGRT CXCL3 SLAMF1 GRN ADM SDF4 CXCL2 TLN1 FFAR3 LACTB ARHGEF2 IL10 GNS PPARD TOM1 MGAT1 CEBPB SNX9 CHMP4B ADPRH TMEM63B
RSAD2 ZNFX1 IFIT2 RIPK1 STX11 TIMP2 DOT1L CXCL8 ANXA5 ICAM1 SLC43A2 MAP3K8 FLVCR2 TNFSF9 GBP1 CCL3L3 CASP5 TMEM127 PML SIRPA FOSL2 FTL SBNO2 PTX3 SERPINB8
GBP2 DUSP5 TFE3 TLR2 NEURL3 GPR84 IL15RA N4BP1 TYMP SLC15A3 ZC3H12A B4GALT5 EHD1 PALM2AKAP2 IER3 GPR137B TNIP3 PILRA MVP PARP12 OGFR DRAM1 LILRB1 ABCD1 CLCF1
IL1B UBE2Z UNC93B1 NFE2L2 MAPKAPK2 ELF4 RP11-12A2.1 BCL2A1 SUSD6 GPR132 LRP1 CDKN1A NFKB2 AMPD3 CXCL1 EPOP CCR5 ARHGAP31 TPM4 MSC RAB7B HELZ2 TMBIM1 NFKB1 CD44
FNDC3B CD274 KMO RAPGEF1 RELB CYP1B1 ACSL1 DENND5A NECTIN2 GRINA IL27 SIGLEC1 SLC2A6 TNFRSF1B PLEKHM2 MYO9B NFKBIE DHX58 MMP19 LRP10 LILRB2 TRIP10 CMPK2 GADD45B PFKFB3
